# rna polymerase ii transcription factor complex

Organism: Homo sapiens
Source: Harmonizome dataset GO Cellular Component Annotations 2015
Set type: cellular component

A transcription factor complex that acts at promoters of genes transcribed by RNA polymerase II. (Gene Ontology, GO_0090575)

Genes (79):
GTF2A2, HYAL2, GTF2H3, GTF2A1, TP53, TAF11, TAF2, PPARG, TAF9, WWOX, CCNH, RB1, PRMT2, TAF1, HIPK2, ING2, GTF2A1L, TAF10, CREB1, HAND1, NR1H3, MMS19, ARNT, E2F1, TBPL1,
TAF7, ATF4, GTF2E2, GATA4, TAF6, ERCC3, MYF5, TRIM28, CEBPA, TAF9B, TAF4, TAF3, NKX2-5, TAF4B, TAF12, NFYA, TAF7L, TAF8, TCF12, ERCC2, TAF1L, GTF2H1, NFYC, EDF1, GTF2H4,
KAT2A, MNAT1, TAF5, GTF2F2, SUPT3H, ERCC4, ATF1, ERCC5, NEUROD1, CEBPB, SMAD2, CDK7, HIF1A, TADA3, SMAD4, DDIT3, NFYB, FOXH1, TAF13, TBP, VDR, HNRNPAB, MYF6, TRRAP, TCF3,
ERCC1, GTF2F1, TAF5L, RXRA

Link: http://amigo.geneontology.org/amigo/term/GO:0090575
